Set: snx10
Organism: Homo sapiens
Source: Harmonizome dataset GeneRIF Biological Term Annotations
Set type: biological term
Association: gene-biological term associations from literature-supported statements describing functions of genes
Measurement: association by literature curation
sorting nexin 10. This gene encodes a member of the sorting nexin family. Members of this family contain a phox (PX) domain, which is a phosphoinositide binding domain, and are involved in intracellular trafficking. This protein does not contain a coiled coil region, like some family members. This gene may play a role in regulating endosome homeostasis. Alternative splicing results in multiple transcript variants. [provided by RefSeq, Dec 2010] (NCBI Entrez Gene Database, 29887)

Genes (2):
SOX9 SNX10
